Disease: congenital myasthenic syndrome 14
Species: Rattus norvegicus
Database: Rat Genome Database disease ontology annotations
Description: A congenital myasthenic syndrome characterized by autosomal recessive inheritance of slowly progressive development of limb-girdle muscle weakness with onset in early childhood that has material basis in homozygous mutation in the ALG2 gene on chromosome 9q22.
Identifier: DOID:0110669
Synonyms: CMS14; CMSTA3; congenital myasthenic syndrome 14, with tubular aggregates; congenital myasthenic syndrome with tubular aggregates 3
Parent terms: is a autosomal recessive disease; is a congenital myasthenic syndrome
Evidence codes: ISO sequence orthology

Genes annotated directly (1):
- Alg2 (ALG2, alpha-1,3/1,6-mannosyltransferase): ISO from OMIM; ISO from ClinVar PMID:12684507
